Negative Regulation of Response to Endoplasmic Reticulum Stress (GO:1903573)
Homo sapiens, Enrichr library GO Biological Process 2026

Set type: genes annotated to a Gene Ontology biological process
Resource: http://www.geneontology.org/

Genes (31):
- ALOX5 (arachidonate 5-lipoxygenase)
- AQP11 (aquaporin 11)
- BCL2L1 (BCL2 like 1)
- CLU (clusterin)
- CREB3 (cAMP responsive element binding protein 3)
- CREB3L1 (cAMP responsive element binding protein 3 like 1)
- CREBRF (CREB3 regulatory factor)
- HERPUD1 (homocysteine inducible ER protein with ubiquitin like domain 1)
- HSPA1A (heat shock protein family A (Hsp70) member 1A)
- LPCAT3 (lysophosphatidylcholine acyltransferase 3)
- LRRK2 (leucine rich repeat kinase 2)
- MAGEA3 (MAGE family member A3)
- NR1H2 (nuclear receptor subfamily 1 group H member 2)
- NR1H3 (nuclear receptor subfamily 1 group H member 3)
- OPA1 (OPA1 mitochondrial dynamin like GTPase)
- PARK7 (Parkinsonism associated deglycase)
- PRKN (parkin RBR E3 ubiquitin protein ligase)
- PTPN1 (protein tyrosine phosphatase non-receptor type 1)
- RACK1 (receptor for activated C kinase 1)
- SELENOS (selenoprotein S)
- SGTA (small glutamine rich tetratricopeptide repeat co-chaperone alpha)
- SVIP (small VCP interacting protein)
- SYVN1 (synoviolin 1)
- TMBIM6 (transmembrane BAX inhibitor motif containing 6)
- TXNDC12 (thioredoxin domain containing 12)
- UBXN1 (UBX domain protein 1)
- UBXN2A (UBX domain protein 2A)
- USP14 (ubiquitin specific peptidase 14)
- USP25 (ubiquitin specific peptidase 25)
- WFS1 (wolframin ER transmembrane glycoprotein)
- XBP1 (X-box binding protein 1)
